microRNA set: negative regulation of fatty acid beta-oxidation using acyl-CoA dehydrogenase (GO:1904736)
Species: Mus musculus
Database: miEAA, GO Annotations indirect mature

microRNAs (16):
- mmu-miR-466m-3p
- mmu-miR-410-3p
- mmu-miR-466d-3p
- mmu-miR-875-5p
- mmu-miR-466a-3p
- mmu-miR-466p-3p
- mmu-miR-467g
- mmu-miR-466e-3p
- mmu-miR-1b-5p
- mmu-miR-466l-3p
- mmu-miR-466b-3p
- mmu-miR-466c-3p
- mmu-miR-344d-3p
- mmu-miR-466o-3p
- mmu-miR-344e-3p
- mmu-miR-297b-3p
